# QUETIAPINE

Organism: Homo sapiens
Source: Probes & Drugs

Targets (60):
- ADRA2A (adrenoceptor alpha 2A): antagonist; biochemical pActivity 4.94; cellular pActivity 5.82
- HTR1D (5-hydroxytryptamine receptor 1D): agonist; biochemical pActivity 5.7
- MAPK1 (mitogen-activated protein kinase 1): biochemical pActivity 5.4
- NTS (neurotensin): biochemical pActivity 6.0
- OPRK1 (opioid receptor kappa 1): biochemical pActivity 5.8
- KDM4E (lysine demethylase 4E): biochemical pActivity 4.45
- HTR1B (5-hydroxytryptamine receptor 1B): biochemical pActivity 5.69
- KMT2A (lysine methyltransferase 2A): biochemical pActivity 4.75
- CHRM4 (cholinergic receptor muscarinic 4): biochemical pActivity 6.0; cellular pActivity 6.66
- SLC6A4 (solute carrier family 6 member 4): biochemical pActivity 6.0
- FFP: biochemical pActivity 4.3
- HTR1E (5-hydroxytryptamine receptor 1E): agonist; biochemical pActivity 5.9
- CACNA1C (calcium voltage-gated channel subunit alpha1 C): biochemical pActivity 5.3; cellular pActivity 4.98
- MEN1 (menin 1): biochemical pActivity 4.75
- ADRB1 (adrenoceptor beta 1): biochemical pActivity 5.3
- HTR2B (5-hydroxytryptamine receptor 2B): biochemical pActivity 6.66
- HRH1 (histamine receptor H1): antagonist; biochemical pActivity 8.35; cellular pActivity 7.87
- OPRD1 (opioid receptor delta 1): biochemical pActivity 6.0
- SLC18A2 (solute carrier family 18 member A2): biochemical pActivity 4.8
- HTR2C (5-hydroxytryptamine receptor 2C): biochemical pActivity 6.66
- HTR7 (5-hydroxytryptamine receptor 7): biochemical pActivity 5.83; cellular pActivity 7.2
- CYP3A4 (cytochrome P450 family 3 subfamily A member 4): biochemical pActivity 4.9
- DRD3 (dopamine receptor D3): biochemical pActivity 6.2; cellular pActivity 6.4
- H1-0 (H1.0 linker histone): biochemical pActivity 8.0
- SLC6A2 (solute carrier family 6 member 2): biochemical pActivity 6.17
- LMNA (lamin A/C): biochemical pActivity 4.45
- CYSLTR1 (cysteinyl leukotriene receptor 1): biochemical pActivity 6.0
- HTR2A (5-hydroxytryptamine receptor 2A): biochemical pActivity 6.66
- DRD2 (dopamine receptor D2): antagonist; biochemical pActivity 7.2; cellular pActivity 6.35
- DRD5 (dopamine receptor D5): biochemical pActivity 5.82
- TBXA2R (thromboxane A2 receptor): biochemical pActivity 6.0
- CHRM5 (cholinergic receptor muscarinic 5): biochemical pActivity 5.52; cellular pActivity 5.6
- CHRM1 (cholinergic receptor muscarinic 1): antagonist; biochemical pActivity 6.5; cellular pActivity 5.72
- DRD1 (dopamine receptor D1): antagonist; biochemical pActivity 6.0; cellular pActivity 6.37
- AMPC: biochemical pActivity 5.85
- CCK (cholecystokinin): biochemical pActivity 6.0
- DRD4 (dopamine receptor D4): biochemical pActivity 5.8
- HTR1F (5-hydroxytryptamine receptor 1F): agonist; biochemical pActivity 5.6
- GABRA1 (gamma-aminobutyric acid type A receptor subunit alpha1): biochemical pActivity 6.0
- ADRA1A (adrenoceptor alpha 1A): antagonist; biochemical pActivity 8.15
- SCN10A (sodium voltage-gated channel alpha subunit 10): biochemical pActivity 5.3
- HTR1A (5-hydroxytryptamine receptor 1A): partial agonist, agonist, antagonist; biochemical pActivity 6.55; cellular pActivity 6.9
- SLC6A3 (solute carrier family 6 member 3): biochemical pActivity 6.0
- SIGMAR1 (sigma receptor chaperone 1): biochemical pActivity 6.66; cellular pActivity 5.83
- SCN5A (sodium voltage-gated channel alpha subunit 5): biochemical pActivity 4.77; cellular pActivity 4.57
- TAC1 (tachykinin precursor 1): biochemical pActivity 6.0
- CCKBR (cholecystokinin B receptor): biochemical pActivity 6.0
- ADRA2B (adrenoceptor alpha 2B): antagonist; biochemical pActivity 6.16; cellular pActivity 7.17
- ADRA2C (adrenoceptor alpha 2C): antagonist; biochemical pActivity 6.5; cellular pActivity 6.8
- KCNH2 (potassium voltage-gated channel subfamily H member 2): biochemical pActivity 5.24
- ADRA1D (adrenoceptor alpha 1D): antagonist; biochemical pActivity 8.15
- CHRM2 (cholinergic receptor muscarinic 2): biochemical pActivity 5.76; cellular pActivity 5.48
- HTR3A (5-hydroxytryptamine receptor 3A): biochemical pActivity 6.08
- ADRB2 (adrenoceptor beta 2): biochemical pActivity 5.3
- ARRB1 (arrestin beta 1): biochemical pActivity 6.0
- HTR6 (5-hydroxytryptamine receptor 6): antagonist; biochemical pActivity 5.55
- CHRM3 (cholinergic receptor muscarinic 3): antagonist; biochemical pActivity 5.07
- OPRM1 (opioid receptor mu 1): biochemical pActivity 5.74
- ADRA1B (adrenoceptor alpha 1B): antagonist; biochemical pActivity 8.15
- HRH2 (histamine receptor H2): biochemical pActivity 6.39
